Relations of Homo sapiens SH3KBP1 in curated interaction databases, through Pathway Commons

SH3KBP1 interacts with AAGAB (IntAct) [PMID 28877994]; AAK1 (IntAct) [PMID 28877994]; AASDHPPT (IntAct) [PMID 28877994]; AATK (IntAct/BioGRID) [PMID 35384245]; ABI2 (HPRD) [PMID 10858458]; ABL1 (BioGRID) [PMID 19531213]; ABLIM1 (IntAct) [PMID 28877994]; ACAA1 (IntAct) [PMID 28877994]; ACAT1 (IntAct) [PMID 28877994]; ACLY (IntAct) [PMID 28877994]; ACTC1 (IntAct/BioGRID) [PMID 17606992, 28877994]; ACTG1 (IntAct) [PMID 28877994]; ACTL8 (IntAct) [PMID 28877994]; ACTN1 (IntAct) [PMID 28877994]; ACTN4 (IntAct) [PMID 28877994]; ACTR1A (IntAct) [PMID 28877994]; ACTR2 (IntAct) [PMID 28877994]; ACTR3 (IntAct) [PMID 28877994]; ADA (IntAct) [PMID 28877994]; ADD1 (IntAct) [PMID 28877994]; ADD3 (IntAct) [PMID 28877994]; ADRM1 (IntAct) [PMID 28877994]; AGO2 (IntAct) [PMID 28877994]; AHCY (IntAct) [PMID 28877994]; AHNAK (IntAct) [PMID 28877994].
SH3KBP1 interacts with AHSA1 (IntAct) [PMID 28877994]; AIMP1 (IntAct) [PMID 28877994]; AIMP2 (IntAct) [PMID 28877994]; AKAP12 (IntAct/BioGRID) [PMID 31980649]; ALDH1A3 (IntAct/BioGRID) [PMID 31980649]; ALDOA (IntAct) [PMID 28877994]; ALK (IntAct/BioGRID) [PMID 35384245]; ALPG (IntAct) [PMID 28877994]; ALPI (IntAct) [PMID 28877994]; ANAPC4 (BioGRID) [PMID 19531213]; ANAPC5 (BioGRID) [PMID 19531213]; ANAPC7 (BioGRID) [PMID 19531213]; ANKS1A (BioGRID) [PMID 32296183]; ANLN (BioGRID) [PMID 19531213, 31586073]; ANXA2 (IntAct) [PMID 28877994]; ANXA7 (IntAct) [PMID 28877994]; AP1B1 (IntAct) [PMID 28877994]; AP1G1 (IntAct) [PMID 28877994]; AP1M1 (IntAct) [PMID 28877994]; AP1M2 (IntAct) [PMID 28877994]; AP2A1 (IntAct) [PMID 28877994]; AP2A2 (IntAct) [PMID 28877994]; AP2B1 (IntAct) [PMID 28877994]; AP2M1 (IntAct/BioGRID) [PMID 21725061, 28877994]; APOBEC3F (IntAct) [PMID 28877994].
SH3KBP1 interacts with APOE (IntAct) [PMID 28877994]; ARAP1 (IntAct/BioGRID) [PMID 19531213, 21275903, 28514442, 29589748, 31980649, 32969198 and 1 more]; ARAP3 (IntAct/BioGRID) [PMID 15090612, 17314030, 31980649]; ARFGAP1 (IntAct) [PMID 28877994]; ARHGAP17 (IntAct/BioGRID) [PMID 16678097, 19531213, 28514442, 31980649, 33961781, 35831314]; ARHGAP27 (BioGRID/HPRD) [PMID 15147912]; ARHGAP44 (IntAct/BioGRID) [PMID 28514442, 33961781]; ARHGEF1 (BioGRID) [PMID 15090612]; ARPC1A (IntAct) [PMID 28877994]; ARPC1B (IntAct) [PMID 28877994]; ARPC2 (IntAct) [PMID 28877994]; ASAP1 (BIND/IntAct/BioGRID/HPRD) [PMID 15090612, 15719014, 17255943, 19531213, 28514442, 31980649 and 1 more]; ASAP2 (BIND/IntAct/BioGRID/HPRD) [PMID 15719014, 17255943, 25416956, 28514442, 31980649, 33961781]; ASH2L (IntAct) [PMID 28877994]; ATAD3A (BioGRID) [PMID 19531213]; ATP1A1 (IntAct) [PMID 28877994]; ATP1B3 (IntAct) [PMID 28877994]; ATP5F1A (BioGRID) [PMID 19531213]; ATP6AP1 (IntAct) [PMID 28877994]; ATP6V0A1 (IntAct) [PMID 28877994]; ATP6V0D1 (IntAct) [PMID 28877994]; ATP6V1A (IntAct) [PMID 28877994]; ATP6V1C1 (IntAct) [PMID 28877994]; ATXN2 (BioGRID) [PMID 19531213]; ATXN2L (IntAct) [PMID 28877994].
SH3KBP1 interacts with AURKA (IntAct) [PMID 28877994]; BAG5 (IntAct) [PMID 28877994]; BASP1 (IntAct) [PMID 28877994]; BCAR1 (BioGRID/HPRD) [PMID 11071869, 12618476, 35831314]; BIN1 (IntAct) [PMID 28877994]; BIRC2 (BioGRID) [PMID 15707590]; BLNK (IntAct/BioGRID/HPRD) [PMID 11071869, 21822214, 22262777]; BMP2K (IntAct) [PMID 28877994]; BMPR1B (BIND/HPRD) [PMID 15761153]; BOD1L1 (IntAct) [PMID 28877994]; BST2 (IntAct) [PMID 28877994]; BUB3 (IntAct) [PMID 28877994]; BZW1 (IntAct) [PMID 28877994]; C10orf88 (IntAct) [PMID 28877994]; C1QBP (IntAct) [PMID 28877994]; C1orf198 (IntAct) [PMID 28877994]; C1orf35 (IntAct) [PMID 28877994]; CADM1 (IntAct) [PMID 28877994]; CALCOCO1 (IntAct) [PMID 28877994]; CALCOCO2 (IntAct) [PMID 28877994]; CALD1 (IntAct) [PMID 28877994]; CALR (IntAct) [PMID 28877994]; CAPRIN1 (IntAct) [PMID 28877994]; CAPZA1 (IntAct/BioGRID) [PMID 23178720, 28514442, 28877994, 31980649, 33961781, 35831314]; CAPZA2 (IntAct/BioGRID) [PMID 26186194, 26496610, 28514442, 28877994, 31980649, 33961781].
SH3KBP1 interacts with CAPZB (IntAct/BioGRID) [PMID 23178720, 28514442, 31980649, 33961781, 35271311, 35831314]; CARMIL1 (BioGRID) [PMID 19531213]; CASK (IntAct) [PMID 28877994]; CASKIN2 (BioGRID) [PMID 19531213]; CBL (BIND/IntAct/BioGRID/HPRD) [PMID 10679202, 11071869, 11152963, 11894095, 11894096, 12135478 and 31 more]; CBLB (BIND/IntAct/DIP/BioGRID/HPRD) [PMID 12177062, 12218189, 12829691, 12874286, 16228008, 17020880 and 5 more]; CCAR2 (IntAct) [PMID 28877994]; CCDC57 (IntAct/BioGRID) [PMID 32296183]; CCDC88B (IntAct/BioGRID) [PMID 32296183]; CCNY (IntAct) [PMID 28877994]; CCT3 (IntAct) [PMID 28877994]; CCT5 (IntAct) [PMID 28877994]; CCT6A (IntAct) [PMID 28877994]; CCT8 (IntAct) [PMID 28877994]; CD2 (BIND/IntAct/BioGRID/HPRD) [PMID 11152963, 12618476, 12690097, 23663663]; CD2AP (IntAct/BioGRID/HPRD) [PMID 17072306, 17606992, 20457601, 28514442, 28877994, 31142511 and 4 more]; CD55 (IntAct) [PMID 28877994]; CDA (BioGRID) [PMID 26344197]; CDC16 (BioGRID) [PMID 19531213]; CDC23 (BioGRID) [PMID 19531213]; CDC27 (IntAct/BioGRID) [PMID 19531213, 28514442, 33961781]; CDCA3 (IntAct) [PMID 28877994]; CDH1 (IntAct/BioGRID) [PMID 25468996, 28877994]; CDK16 (BioGRID) [PMID 19531213]; CEBPA (IntAct) [PMID 28877994].
SH3KBP1 interacts with CFL1 (IntAct) [PMID 28877994]; CGN (IntAct) [PMID 28877994]; CHMP2A (BioGRID) [PMID 25005938]; CHMP4B (IntAct/BioGRID) [PMID 25005938, 28877994]; CHMP4C (BioGRID) [PMID 25005938]; CHMP5 (IntAct/BioGRID) [PMID 28514442, 33961781]; CHORDC1 (IntAct) [PMID 28877994]; CIAO1 (IntAct) [PMID 28877994]; CIAPIN1 (IntAct) [PMID 28877994]; CIZ1 (BioGRID) [PMID 19531213]; CKAP4 (IntAct/BioGRID) [PMID 19531213, 28877994]; CKB (IntAct) [PMID 28877994]; CLDND1 (IntAct) [PMID 28877994]; CLINT1 (IntAct) [PMID 28877994]; CLK3 (BioGRID) [PMID 33961781]; CLNS1A (IntAct) [PMID 28877994]; CLTA (IntAct) [PMID 28877994]; CLTB (IntAct) [PMID 28877994]; CLTC (IntAct/BioGRID) [PMID 14596919, 28877994]; CLU (IntAct) [PMID 28877994]; CMAS (IntAct) [PMID 28877994]; CNN2 (IntAct) [PMID 28877994]; CNN3 (IntAct) [PMID 28877994]; CNP (IntAct) [PMID 28877994]; CNTN4 (IntAct) [PMID 28877994].
SH3KBP1 interacts with COBL (IntAct) [PMID 28877994]; COBLL1 (IntAct) [PMID 28877994]; COPG1 (IntAct) [PMID 28877994]; COPS3 (IntAct) [PMID 28877994]; COPS4 (IntAct) [PMID 28877994]; CORO1B (IntAct) [PMID 28877994]; CORO1C (IntAct) [PMID 28877994]; CPNE1 (IntAct) [PMID 28877994]; CPSF3 (IntAct) [PMID 28877994]; CRACD (IntAct) [PMID 28877994]; CRK (IntAct/BioGRID/HPRD) [PMID 11071869, 31980649, 35831314]; CRKL (IntAct/BioGRID) [PMID 28877994, 31980649]; CSNK1A1 (IntAct/BioGRID) [PMID 19531213, 28877994]; CSNK1D (IntAct) [PMID 28877994]; CSNK1G3 (IntAct) [PMID 28877994]; CSNK2A1 (IntAct/BioGRID) [PMID 28877994, 31980649]; CSNK2A3 (IntAct/BioGRID) [PMID 31980649]; CSNK2B (IntAct/BioGRID) [PMID 31980649]; CSTF2 (BioGRID) [PMID 26344197]; CTNNA1 (IntAct) [PMID 28877994]; CTNNB1 (IntAct) [PMID 20195357, 28877994]; CTNND1 (IntAct) [PMID 28877994]; CTSB (BioGRID) [PMID 16733801]; CTTN (IntAct) [PMID 28877994]; CXADR (IntAct) [PMID 28877994].
SH3KBP1 interacts with CXXC1 (IntAct) [PMID 28877994]; CYGB (BioGRID) [PMID 15090612]; CYSRT1 (IntAct/BioGRID) [PMID 32296183]; DAB1 (BioGRID) [PMID 18076569, 23178720, 23506116]; DAB2 (IntAct/BioGRID) [PMID 14596919, 19531213, 28877994]; DAG1 (BioGRID) [PMID 19531213]; DBN1 (IntAct) [PMID 28877994]; DCAF15 (BioGRID) [PMID 31452512]; DCAF7 (IntAct) [PMID 28877994]; DCP1A (IntAct) [PMID 28877994]; DCP1B (IntAct) [PMID 28877994]; DCUN1D3 (IntAct) [PMID 28877994]; DDN (IntAct/BioGRID) [PMID 16751601]; DDX1 (IntAct) [PMID 28877994]; DDX17 (IntAct/BioGRID) [PMID 19531213, 28877994]; DDX20 (IntAct) [PMID 28877994]; DDX21 (IntAct) [PMID 28877994]; DDX28 (BioGRID) [PMID 19531213]; DDX3X (IntAct) [PMID 28877994]; DDX41 (IntAct) [PMID 28877994]; DDX42 (IntAct) [PMID 28877994]; DDX5 (IntAct) [PMID 28877994]; DDX6 (IntAct) [PMID 28877994]; DENND1A (IntAct) [PMID 28877994]; DENND2A (IntAct/BioGRID) [PMID 32296183].
SH3KBP1 interacts with DHCR7 (IntAct) [PMID 28877994]; DHPS (IntAct) [PMID 28877994]; DHX15 (IntAct) [PMID 28877994]; DICER1 (IntAct) [PMID 28877994]; DLG1 (IntAct) [PMID 28877994]; DLST (IntAct) [PMID 28877994]; DNAJA1 (IntAct) [PMID 28877994]; DNAJA2 (IntAct) [PMID 28877994]; DNAJA3 (IntAct) [PMID 28877994]; DNAJB1 (IntAct) [PMID 28877994]; DNAJB11 (IntAct) [PMID 28877994]; DNAJB12 (IntAct) [PMID 28877994]; DNAJB2 (IntAct) [PMID 28877994]; DNM1 (BioGRID) [PMID 19531213]; DNM2 (IntAct/BioGRID) [PMID 19531213, 20711168, 26344197]; DNMBP (IntAct/BioGRID) [PMID 28877994, 31980649]; DNMT1 (BioGRID) [PMID 19531213]; DPP4 (IntAct) [PMID 28877994]; DRG1 (IntAct) [PMID 28877994]; DSG2 (IntAct) [PMID 28877994]; DSP (IntAct) [PMID 28877994]; DVL2 (BioGRID) [PMID 34299191]; EDC3 (IntAct) [PMID 28877994]; EDC4 (IntAct) [PMID 28877994]; EEF1A1 (IntAct) [PMID 28877994].
SH3KBP1 interacts with EEF1D (IntAct) [PMID 28877994]; EEF1G (IntAct) [PMID 28877994]; EEF2 (IntAct) [PMID 28877994]; EGFR (IntAct/BioGRID/HPRD) [PMID 11894095, 12177062, 12218189, 12734385, 12771190, 15456872 and 4 more]; EGLN1 (BioGRID) [PMID 31142511]; EHD1 (IntAct) [PMID 28877994]; EIF2S1 (IntAct) [PMID 28877994]; EIF3A (IntAct) [PMID 28877994]; EIF3B (IntAct) [PMID 28877994]; EIF3D (IntAct) [PMID 28877994]; EIF3G (IntAct) [PMID 28877994]; EIF3H (IntAct) [PMID 28877994]; EIF3I (IntAct) [PMID 28877994]; EIF3J (IntAct) [PMID 28877994]; EIF3M (IntAct) [PMID 28877994]; EIF4A1 (IntAct) [PMID 28877994]; EIF4A3 (IntAct) [PMID 28877994]; EIF4B (IntAct) [PMID 28877994]; EIF4ENIF1 (IntAct) [PMID 28877994]; ELAVL1 (IntAct/BioGRID) [PMID 19322201, 28877994, 35831314]; EMD (IntAct) [PMID 28877994]; EML4 (IntAct) [PMID 28877994]; EMP2 (IntAct) [PMID 28877994]; ENO1 (BioGRID) [PMID 22658674]; EPB41L1 (IntAct) [PMID 28877994].
SH3KBP1 interacts with EPB41L2 (IntAct) [PMID 28877994]; EPB41L5 (IntAct) [PMID 28877994]; EPCAM (IntAct) [PMID 28877994]; EPHB2 (IntAct/BioGRID) [PMID 35384245]; EPHB6 (IntAct/BioGRID) [PMID 35384245]; EPN1 (IntAct) [PMID 28877994]; EPN3 (IntAct) [PMID 28877994]; EPRS1 (IntAct) [PMID 28877994]; EPS15 (IntAct) [PMID 28877994]; EPS15L1 (IntAct) [PMID 28877994]; EPS8L2 (IntAct) [PMID 28877994]; EPSTI1 (IntAct) [PMID 28877994]; ERAL1 (IntAct) [PMID 28877994]; ERBB2 (IntAct/BioGRID) [PMID 35384245]; ERC1 (BioGRID) [PMID 19531213]; ERLIN1 (IntAct) [PMID 28877994]; ERLIN2 (IntAct) [PMID 28877994]; ERP44 (IntAct) [PMID 28877994]; EXOSC7 (IntAct) [PMID 28877994]; EXOSC8 (IntAct) [PMID 28877994]; EZR (IntAct) [PMID 28877994]; FAM167A (BioGRID) [PMID 33961781]; FAM221A (IntAct) [PMID 28877994]; FAM83G (BioGRID) [PMID 19531213]; FAP (BioGRID) [PMID 22939629].
SH3KBP1 interacts with FARP1 (IntAct) [PMID 28877994]; FASN (IntAct) [PMID 28877994]; FBXO22 (IntAct) [PMID 28877994]; FBXO25 (BioGRID) [PMID 20473970]; FBXO28 (IntAct/BioGRID) [PMID 28514442, 33961781]; FCHO2 (IntAct) [PMID 28877994]; FDFT1 (IntAct) [PMID 28877994]; FGFR1 (IntAct/BioGRID) [PMID 35384245]; FGR (BioGRID) [PMID 15707590]; FH (IntAct) [PMID 28877994]; FLII (IntAct) [PMID 28877994]; FLNA (IntAct) [PMID 28877994]; FLOT1 (IntAct) [PMID 28877994]; FLOT2 (IntAct) [PMID 28877994]; FLT4 (IntAct/BioGRID) [PMID 35384245]; FMNL2 (IntAct) [PMID 28877994]; FMR1 (IntAct) [PMID 28877994]; FN3K (IntAct) [PMID 28877994]; FOLR1 (IntAct) [PMID 28877994]; FRS3 (BioGRID) [PMID 23279575]; FUS (IntAct) [PMID 28877994]; FXR1 (IntAct) [PMID 28877994]; FYN (BioGRID) [PMID 15707590]; G3BP1 (IntAct) [PMID 28877994]; G3BP2 (IntAct) [PMID 28877994].
SH3KBP1 interacts with GAK (IntAct) [PMID 28877994]; GANAB (IntAct) [PMID 28877994]; GAPDH (IntAct) [PMID 28877994]; GAS2L1 (IntAct/BioGRID) [PMID 19531213, 26186194, 28514442, 33961781]; GDI2 (IntAct) [PMID 28877994]; GEMIN2 (IntAct) [PMID 28877994]; GEMIN4 (IntAct) [PMID 28877994]; GEMIN5 (IntAct) [PMID 28877994]; GEMIN8 (IntAct) [PMID 28877994]; GGH (IntAct) [PMID 28877994]; GGN (IntAct/BioGRID) [PMID 32296183]; GIPC1 (IntAct) [PMID 28877994]; GJA1 (IntAct) [PMID 28877994]; GLDC (IntAct) [PMID 28877994]; GLG1 (IntAct) [PMID 28877994]; GLRX3 (IntAct) [PMID 28877994]; GNA11 (IntAct) [PMID 28877994]; GNA13 (IntAct) [PMID 28877994]; GNAI2 (IntAct) [PMID 28877994]; GNAI3 (IntAct) [PMID 28877994]; GNAQ (IntAct) [PMID 28877994]; GNAS (IntAct) [PMID 28877994]; GNB1 (IntAct) [PMID 28877994]; GNB2 (IntAct) [PMID 28877994]; GNPDA1 (IntAct) [PMID 28877994].
SH3KBP1 interacts with GPC1 (IntAct) [PMID 28877994]; GPC3 (IntAct) [PMID 28877994]; GPRASP3 (IntAct/BioGRID) [PMID 32296183]; GPRC5A (IntAct) [PMID 28877994]; GPRC5C (IntAct) [PMID 28877994]; GRB2 (BIND/IntAct/BioGRID/HPRD) [PMID 10921882, 11071869, 11152963, 17072306, 31980649, 35831314]; GRPEL1 (IntAct/BioGRID) [PMID 31980649]; GSN (IntAct) [PMID 28877994]; GTF2I (IntAct) [PMID 28877994]; GTSE1 (BioGRID) [PMID 19531213]; GULP1 (IntAct) [PMID 28877994]; H1-2 (IntAct) [PMID 28877994]; H1-5 (IntAct) [PMID 28877994]; HADHA (IntAct) [PMID 28877994]; HADHB (IntAct) [PMID 28877994]; HCFC1 (IntAct) [PMID 28877994]; HCK (IntAct/BioGRID/HPRD) [PMID 12029088, 15707590]; HDLBP (IntAct) [PMID 28877994]; HELZ (IntAct) [PMID 28877994]; HGS (BioGRID) [PMID 21635887]; HIP1 (IntAct) [PMID 28877994]; HIP1R (BioGRID) [PMID 15090612]; HIVEP1 (BioGRID) [PMID 32296183]; HLA-A (IntAct) [PMID 28877994]; HNRNPA0 (IntAct) [PMID 28877994].
SH3KBP1 interacts with HNRNPA1 (IntAct) [PMID 28877994]; HNRNPA2B1 (IntAct) [PMID 28877994]; HNRNPA3 (IntAct) [PMID 28877994]; HNRNPAB (IntAct) [PMID 28877994]; HNRNPC (IntAct/BioGRID) [PMID 19531213, 28877994]; HNRNPD (IntAct) [PMID 28877994]; HNRNPDL (IntAct) [PMID 28877994]; HNRNPF (IntAct) [PMID 28877994]; HNRNPH3 (IntAct) [PMID 28877994]; HNRNPK (IntAct/BioGRID) [PMID 19531213, 28877994]; HNRNPL (IntAct) [PMID 28877994]; HNRNPM (IntAct) [PMID 28877994]; HRAS (BioGRID) [PMID 18048363]; HSD17B12 (IntAct/BioGRID) [PMID 31980649]; HSD17B4 (IntAct) [PMID 28877994]; HSDL2 (IntAct) [PMID 28877994]; HSP90AA1 (IntAct) [PMID 28877994]; HSP90AB1 (IntAct) [PMID 28877994]; HSP90B1 (IntAct) [PMID 28877994]; HSPA1A (IntAct/BioGRID) [PMID 28877994, 31980649]; HSPA1B (IntAct/BioGRID) [PMID 28877994, 31980649]; HSPA5 (IntAct/BioGRID) [PMID 28877994, 31980649]; HSPA7 (BioGRID) [PMID 31980649]; HSPA8 (IntAct/BioGRID) [PMID 28877994, 31980649]; HSPA9 (IntAct/BioGRID) [PMID 28877994, 31980649].
SH3KBP1 interacts with HSPB1 (IntAct/BioGRID) [PMID 31980649]; HSPBP1 (IntAct) [PMID 28877994]; HSPD1 (IntAct) [PMID 28877994]; HSPH1 (IntAct/BioGRID) [PMID 28877994, 31980649]; HYCC1 (IntAct) [PMID 28877994]; IARS1 (IntAct) [PMID 28877994]; IDH1 (IntAct) [PMID 28877994]; IGF2BP1 (IntAct) [PMID 28877994]; IGF2BP2 (IntAct) [PMID 28877994]; IGF2BP3 (IntAct) [PMID 28877994]; ILF2 (IntAct) [PMID 28877994]; IMPDH1 (BioGRID) [PMID 26344197]; IMPDH2 (IntAct/BioGRID) [PMID 26344197, 31980649]; INPP5A (IntAct) [PMID 28877994]; INPP5D (IntAct/BioGRID) [PMID 15090612, 22815893]; INPPL1 (BioGRID) [PMID 17314030, 19531213]; IQGAP1 (IntAct) [PMID 28877994]; IRF2BP1 (BioGRID) [PMID 19531213]; IRF2BP2 (BioGRID) [PMID 19531213]; ITGA3 (IntAct/BioGRID) [PMID 31980649]; ITM2B (IntAct) [PMID 28877994]; ITSN1 (BioGRID) [PMID 19166927]; ITSN2 (BioGRID) [PMID 22558309]; IVNS1ABP (IntAct/BioGRID) [PMID 31980649]; JUP (IntAct) [PMID 28877994].
SH3KBP1 interacts with KATNA1 (BioGRID) [PMID 19531213]; KATNB1 (BioGRID) [PMID 19531213]; KCTD10 (BioGRID) [PMID 19531213, 33961781]; KCTD3 (IntAct/BioGRID) [PMID 19531213, 28877994]; KHDRBS1 (IntAct/BioGRID) [PMID 19531213, 22745667, 28877994, 31413325]; KHSRP (IntAct) [PMID 28877994]; KIF14 (BioGRID) [PMID 31586073]; KIF1B (IntAct) [PMID 32814053]; KIF23 (BioGRID) [PMID 19531213]; KIF5B (IntAct) [PMID 28877994]; KIN (IntAct) [PMID 28877994]; KIT (BioGRID/HPRD) [PMID 12177062]; KLC2 (IntAct/BioGRID) [PMID 28514442, 33961781]; KLC3 (BioGRID) [PMID 33961781]; KLF13 (BioGRID) [PMID 19531213]; KPNA1 (IntAct) [PMID 28877994]; KPNA3 (IntAct) [PMID 28877994]; KPNB1 (IntAct) [PMID 28877994]; KPRP (IntAct/BioGRID) [PMID 32296183]; KRTAP6-3 (BioGRID) [PMID 32296183]; LACTB (IntAct) [PMID 28877994]; LAD1 (IntAct) [PMID 28877994]; LARP1 (IntAct) [PMID 28877994]; LASP1 (IntAct) [PMID 28877994]; LCK (BioGRID) [PMID 15707590].
SH3KBP1 interacts with LDHA (IntAct) [PMID 28877994]; LDHB (IntAct) [PMID 28877994]; LEMD2 (BioGRID) [PMID 19531213]; LGALS8 (IntAct) [PMID 28877994]; LIMA1 (IntAct) [PMID 28877994]; LIMCH1 (IntAct/BioGRID) [PMID 19531213, 28877994]; LMNA (IntAct) [PMID 28877994]; LMNB1 (IntAct) [PMID 28877994]; LMO7 (IntAct) [PMID 28877994]; LOX (BioGRID) [PMID 24167568]; LRPAP1 (IntAct) [PMID 28877994]; LRPPRC (IntAct) [PMID 28877994]; LRRC59 (IntAct) [PMID 28877994]; LSM11 (IntAct) [PMID 28877994]; LSM14A (IntAct) [PMID 28877994]; LUZP1 (IntAct) [PMID 28877994]; LYN (BioGRID) [PMID 15707590]; LZTS2 (IntAct/BioGRID) [PMID 32296183]; MALSU1 (IntAct) [PMID 28877994]; MAP3K4 (IntAct/BioGRID) [PMID 16256071, 20221403, 23085457]; MAP4 (IntAct/BioGRID) [PMID 19531213, 28877994]; MAP7 (BioGRID) [PMID 19531213]; MAP7D2 (IntAct) [PMID 28877994]; MAP7D3 (BioGRID) [PMID 19531213]; MAP9 (BioGRID) [PMID 15090612].
SH3KBP1 interacts with MAPK1 (IntAct) [PMID 28877994]; MAPK14 (IntAct) [PMID 28877994]; MARCKS (IntAct) [PMID 28877994]; MARCKSL1 (IntAct) [PMID 28877994]; MATR3 (IntAct) [PMID 28877994]; MCM3 (IntAct) [PMID 28877994]; MCM5 (IntAct/BioGRID) [PMID 19531213, 28877994]; MDC1 (IntAct/BioGRID) [PMID 28514442, 33961781]; MDH1 (IntAct) [PMID 28877994]; MDH2 (IntAct) [PMID 28877994]; MED4 (IntAct) [PMID 28877994]; MET (BioGRID) [PMID 11894096, 35831314]; MFGE8 (IntAct) [PMID 28877994]; MICALL1 (IntAct/BioGRID) [PMID 19531213, 28514442, 28877994, 31980649, 33961781]; MIDEAS (BioGRID) [PMID 19531213]; MISP (IntAct) [PMID 28877994]; MOCOS (IntAct) [PMID 28877994]; MOV10 (IntAct/BioGRID) [PMID 22658674, 28877994]; MPRIP (IntAct) [PMID 28877994]; MRPL12 (IntAct/BioGRID) [PMID 28514442, 33961781]; MSI2 (IntAct) [PMID 28877994]; MTA2 (IntAct/BioGRID) [PMID 31980649]; MTUS1 (IntAct) [PMID 28877994]; MTUS2 (IntAct) [PMID 28877994]; MVB12A (BioGRID/HPRD) [PMID 16895919, 19531213, 20654576].
SH3KBP1 interacts with MVP (IntAct) [PMID 28877994]; MYH9 (IntAct) [PMID 28877994]; MYL12B (IntAct) [PMID 28877994]; MYL6 (IntAct) [PMID 28877994]; MYO18A (IntAct) [PMID 28877994]; MYO1B (IntAct) [PMID 28877994]; MYO1D (IntAct) [PMID 28877994]; MYO6 (IntAct) [PMID 28877994]; MYOF (IntAct) [PMID 28877994]; NACA (IntAct) [PMID 28877994]; NAGK (IntAct) [PMID 28877994]; NAP1L1 (IntAct) [PMID 28877994]; NAPA (IntAct) [PMID 28877994]; NAPG (IntAct) [PMID 28877994]; NCBP1 (IntAct) [PMID 28877994]; NCL (IntAct) [PMID 28877994]; NDE1 (IntAct) [PMID 28877994]; NDUFS2 (IntAct) [PMID 28877994]; NECAP1 (IntAct) [PMID 28877994]; NEDD4 (HPRD) [PMID 12218189]; NELFA (IntAct/BioGRID) [PMID 32296183]; NHERF2 (IntAct) [PMID 28877994]; NHLRC2 (BioGRID) [PMID 30397336]; NHSL3 (BioGRID) [PMID 19531213]; NPHS1 (BioGRID) [PMID 20457601].
SH3KBP1 interacts with NPHS2 (BioGRID) [PMID 20457601]; NPLOC4 (BioGRID) [PMID 26344197]; NPM1 (IntAct) [PMID 28877994]; NSF (IntAct) [PMID 28877994]; NUDC (IntAct) [PMID 28877994]; NUFIP2 (IntAct) [PMID 28877994]; NUMB (IntAct) [PMID 28877994]; NWD1 (IntAct) [PMID 28877994]; NXF1 (BioGRID) [PMID 22658674]; OAS1 (IntAct) [PMID 28877994]; OAT (IntAct) [PMID 28877994]; OCLN (IntAct) [PMID 28877994]; OCRL (IntAct) [PMID 28877994]; OGT (IntAct) [PMID 28877994]; OLA1 (IntAct) [PMID 28877994]; OSBPL8 (IntAct) [PMID 28877994]; P4HB (IntAct) [PMID 28877994, 32814053]; PA2G4 (IntAct) [PMID 28877994]; PABPC1 (IntAct/BioGRID) [PMID 19531213, 28877994]; PABPC4 (BioGRID) [PMID 19531213]; PACSIN2 (IntAct) [PMID 28877994]; PAICS (IntAct) [PMID 28877994]; PAK1 (IntAct/BioGRID) [PMID 16407834]; PAK2 (BioGRID/HPRD) [PMID 12829691]; PALM (IntAct) [PMID 28877994].
SH3KBP1 interacts with PALM2AKAP2 (IntAct) [PMID 28877994]; PALM3 (IntAct) [PMID 28877994]; PALMD (BioGRID) [PMID 19531213]; PALS1 (IntAct/BioGRID) [PMID 28514442, 28877994, 33961781, 35831314]; PAPOLA (BioGRID) [PMID 35831314]; PATJ (BioGRID) [PMID 35831314]; PATL1 (IntAct) [PMID 28877994]; PAWR (IntAct) [PMID 28877994]; PBXIP1 (IntAct) [PMID 28877994]; PCBP1 (IntAct) [PMID 28877994]; PCBP2 (IntAct) [PMID 28877994]; PCNA (IntAct) [PMID 28877994]; PCYT1A (IntAct) [PMID 28877994]; PDCD6 (BioGRID/HPRD) [PMID 10858458]; PDCD6IP (IntAct/BioGRID/HPRD) [PMID 10858458, 15456872, 15557335, 17174262, 17428861, 18641129 and 2 more]; PDGFRB (IntAct/BioGRID/HPRD) [PMID 12177062, 35384245]; PDHA1 (IntAct) [PMID 28877994]; PDIA6 (IntAct/BioGRID) [PMID 31980649]; PDLIM1 (IntAct) [PMID 28877994]; PDLIM2 (IntAct) [PMID 28877994]; PFKFB3 (IntAct/BioGRID) [PMID 31980649]; PGD (IntAct) [PMID 28877994]; PGK1 (IntAct) [PMID 28877994]; PHACTR4 (BioGRID) [PMID 19531213]; PHB2 (IntAct) [PMID 28877994].
SH3KBP1 interacts with PHGDH (IntAct) [PMID 28877994]; PHLDB1 (BioGRID) [PMID 19531213]; PHLDB2 (BioGRID) [PMID 19531213]; PICALM (IntAct) [PMID 28877994]; PIK3C2A (IntAct) [PMID 28877994]; PIK3CA (HPRD) [PMID 10921882]; PIK3R1 (IntAct/BioGRID/HPRD) [PMID 10921882, 11071869, 15476827, 17474147, 20457601, 35831314]; PKP3 (BioGRID) [PMID 19531213]; PLBD1 (IntAct) [PMID 28877994]; PLEKHA5 (BioGRID) [PMID 19531213]; PLEKHA7 (IntAct) [PMID 28877994]; PLEKHG3 (IntAct) [PMID 28877994]; PLIN3 (IntAct) [PMID 28877994]; PLOD1 (BioGRID) [PMID 35831314]; PLOD2 (BioGRID) [PMID 35831314]; PLS1 (IntAct) [PMID 28877994]; PLS3 (IntAct) [PMID 28877994]; PNMA5 (IntAct/BioGRID) [PMID 25416956]; PNN (IntAct) [PMID 28877994]; POLDIP2 (IntAct) [PMID 28877994]; POLR2K (IntAct/BioGRID) [PMID 32296183]; POM121 (BioGRID) [PMID 19531213]; POM121C (BioGRID) [PMID 19531213]; PON2 (IntAct) [PMID 28877994]; POTEE (IntAct) [PMID 28877994].
SH3KBP1 interacts with PPA1 (IntAct) [PMID 28877994]; PPFIBP1 (BioGRID) [PMID 19531213]; PPL (IntAct) [PMID 28877994]; PPME1 (IntAct) [PMID 28877994]; PPP1CA (IntAct/BioGRID) [PMID 21725061, 28877994]; PPP1CB (IntAct) [PMID 28877994]; PPP1R12A (IntAct) [PMID 28877994]; PPP1R9B (IntAct) [PMID 28877994]; PPP2CB (IntAct) [PMID 28877994]; PPP2R1A (IntAct) [PMID 28877994]; PPP3CA (IntAct/BioGRID) [PMID 31980649]; PPP3CB (IntAct/BioGRID) [PMID 31980649]; PRC1 (BioGRID) [PMID 19531213]; PRKACA (IntAct) [PMID 28877994]; PRKAG1 (IntAct) [PMID 28877994]; PRMT1 (IntAct) [PMID 28877994]; PRMT5 (IntAct) [PMID 28877994]; PRNP (IntAct/BioGRID) [PMID 29791485]; PROCR (IntAct) [PMID 28877994]; PRPSAP2 (IntAct) [PMID 28877994]; PRRC2A (BioGRID) [PMID 19531213]; PRSS8 (IntAct) [PMID 28877994]; PSIP1 (BioGRID) [PMID 19531213]; PSMA3 (IntAct/BioGRID) [PMID 25416956]; PSMC5 (IntAct) [PMID 28877994].
SH3KBP1 interacts with PSMC6 (IntAct) [PMID 28877994]; PSMD11 (IntAct) [PMID 28877994]; PSMD13 (IntAct) [PMID 28877994]; PSMD6 (IntAct) [PMID 28877994]; PSMD7 (IntAct) [PMID 28877994]; PSRC1 (BioGRID) [PMID 19531213]; PTBP1 (IntAct) [PMID 28877994]; PTK2 (BioGRID) [PMID 12771190]; PTK2B (BioGRID) [PMID 12771190]; PTPN11 (BioGRID) [PMID 35831314]; PURA (IntAct) [PMID 28877994]; QARS1 (IntAct) [PMID 28877994]; QPRT (IntAct) [PMID 28877994]; RAB11A (BioGRID) [PMID 26169354]; RAB5A (BioGRID) [PMID 22833562]; RAB7A (IntAct) [PMID 20711168]; RABEP1 (BioGRID) [PMID 33961781]; RACGAP1 (BioGRID) [PMID 19531213]; RAE1 (IntAct) [PMID 28877994]; RAF1 (BioGRID) [PMID 24167568]; RAI14 (IntAct) [PMID 28877994]; RALBP1 (IntAct) [PMID 28877994]; RALY (IntAct) [PMID 28877994]; RAPH1 (BioGRID) [PMID 19531213]; RARS1 (IntAct) [PMID 28877994].
SH3KBP1 interacts with RASAL2 (BioGRID) [PMID 19531213]; RBBP5 (IntAct) [PMID 28877994]; RBM4 (IntAct) [PMID 28877994]; RCN1 (IntAct) [PMID 28877994]; RDX (IntAct) [PMID 28877994]; REPS1 (IntAct) [PMID 28877994]; RFC4 (IntAct) [PMID 28877994]; RIN3 (IntAct/BioGRID) [PMID 31413325, 32552912]; RNF11 (IntAct) [PMID 32814053]; RNF34 (BioGRID) [PMID 19531213]; RNH1 (IntAct) [PMID 28877994]; RP2 (IntAct) [PMID 28877994]; RPA1 (BioGRID) [PMID 19531213]; RPGRIP1L (IntAct/BioGRID) [PMID 26638075]; RPH3A (BioGRID) [PMID 33961781]; RPL4 (IntAct) [PMID 28877994]; RPL5 (IntAct) [PMID 28877994]; RPL6 (IntAct) [PMID 28877994]; RPLP0 (IntAct) [PMID 28877994]; RPN1 (IntAct) [PMID 28877994]; RPRD1B (IntAct) [PMID 28877994]; RPS27A (HPRD) [PMID 12218189]; RPS6KA4 (BioGRID) [PMID 19531213]; RPSA (IntAct) [PMID 28877994]; RRBP1 (IntAct) [PMID 28877994].
SH3KBP1 interacts with RSPRY1 (IntAct) [PMID 28877994]; RTF2 (IntAct) [PMID 28877994]; RTKN2 (IntAct/BioGRID) [PMID 28514442, 31980649, 33961781]; SAFB (IntAct) [PMID 28877994]; SAMD1 (BioGRID) [PMID 19531213]; SDC4 (IntAct) [PMID 28877994]; SEC13 (IntAct) [PMID 28877994]; SEC23A (IntAct) [PMID 28877994]; SEC23B (IntAct) [PMID 28877994]; SEC24C (IntAct/BioGRID) [PMID 26344197, 28877994]; SEC24D (BioGRID) [PMID 26344197]; SEH1L (IntAct) [PMID 28877994]; SEMA7A (IntAct) [PMID 28877994]; SEPHS1 (IntAct) [PMID 28877994]; SEPTIN10 (BioGRID) [PMID 19531213]; SEPTIN11 (BioGRID) [PMID 19531213]; SEPTIN2 (IntAct/BioGRID) [PMID 19531213, 25472714, 28877994]; SEPTIN6 (BioGRID) [PMID 19531213, 25472714]; SEPTIN7 (IntAct/BioGRID) [PMID 19531213, 28877994]; SEPTIN8 (BioGRID) [PMID 19531213]; SEPTIN9 (BioGRID) [PMID 19531213, 25472714]; SERPINB1 (IntAct) [PMID 28877994]; SERPINH1 (IntAct/BioGRID) [PMID 19531213, 28877994, 31980649]; SET (IntAct) [PMID 28877994]; SETD1A (IntAct) [PMID 28877994].
SH3KBP1 interacts with SF1 (IntAct) [PMID 28877994]; SFPQ (IntAct/BioGRID) [PMID 28877994, 35831314]; SGF29 (IntAct/BioGRID) [PMID 28877994, 33961781]; SGTA (IntAct) [PMID 28877994]; SH3BGRL (IntAct/BioGRID) [PMID 31980649]; SH3BP1 (IntAct/BioGRID) [PMID 28514442, 31980649, 32203420, 33961781]; SH3BP2 (IntAct/BioGRID/HPRD) [PMID 17306257, 19531213]; SH3D19 (IntAct/BioGRID) [PMID 19531213, 28514442, 33961781]; SH3GL1 (BIND/IntAct) [PMID 11894095, 11894096, 28877994]; SH3GL2 (BIND/IntAct/BioGRID/HPRD) [PMID 11894095, 11894096, 12218189, 15456872, 16164598, 21900206 and 1 more]; SH3GL3 (BIND/IntAct/BioGRID/HPRD) [PMID 11894096, 21900206]; SH3GLB1 (BioGRID) [PMID 11894096]; SH3GLB2 (BioGRID) [PMID 11894095, 11894096]; SH3PXD2B (BioGRID) [PMID 19531213]; SHCBP1 (BioGRID) [PMID 19531213]; SHKBP1 (IntAct/BioGRID/HPRD) [PMID 11152963, 19531213, 21830225, 28877994]; SIPA1L3 (IntAct) [PMID 28877994]; SLAIN2 (BioGRID) [PMID 19531213]; SLBP (IntAct) [PMID 28877994]; SLC25A11 (IntAct/BioGRID) [PMID 31980649]; SLC25A3 (IntAct/BioGRID) [PMID 31980649]; SLC2A1 (IntAct) [PMID 28877994]; SLC2A3 (IntAct) [PMID 28877994]; SLC3A2 (IntAct) [PMID 28877994]; SMN1 (IntAct) [PMID 28877994].
SH3KBP1 interacts with SMN2 (IntAct) [PMID 28877994]; SMPDL3B (IntAct) [PMID 28877994]; SMTN (IntAct) [PMID 28877994]; SNRNP70 (IntAct) [PMID 28877994]; SNW1 (IntAct) [PMID 28877994]; SNX18 (HPRD) [PMID 17072306]; SNX9 (IntAct) [PMID 28877994]; SORBS1 (IntAct) [PMID 28877994]; SORBS2 (IntAct) [PMID 28877994]; SORBS3 (IntAct) [PMID 28877994]; SORD (IntAct) [PMID 28877994]; SOS1 (BioGRID/HPRD) [PMID 11071869, 35831314]; SPECC1 (IntAct) [PMID 28877994]; SPECC1L (IntAct) [PMID 28877994]; SPINT1 (IntAct) [PMID 28877994]; SPRY1 (BioGRID) [PMID 15962011]; SPRY2 (IntAct/BioGRID) [PMID 15962011, 25416956, 32296183]; SPTAN1 (IntAct) [PMID 28877994]; SPTBN1 (IntAct) [PMID 28877994]; SQSTM1 (IntAct) [PMID 20551902, 28877994]; SRC (IntAct/BioGRID) [PMID 15707590, 22833562, 28877994]; SRGAP1 (IntAct/BioGRID) [PMID 19531213, 32203420]; SRRM1 (BioGRID) [PMID 19531213]; SRRM2 (IntAct/BioGRID) [PMID 19531213, 28877994, 33961781]; SRRT (IntAct) [PMID 28877994].
SH3KBP1 interacts with SRSF1 (BioGRID) [PMID 33961781]; SRSF10 (BioGRID) [PMID 33961781]; SRSF7 (BioGRID) [PMID 19531213]; SSB (IntAct) [PMID 28877994]; SSR1 (IntAct) [PMID 28877994]; STAP1 (IntAct/BioGRID) [PMID 15090612, 21516116, 25416956, 26186194, 28514442, 33961781]; STARD10 (IntAct) [PMID 28877994]; STAT3 (IntAct/BioGRID) [PMID 35140242]; STOML2 (IntAct) [PMID 28877994]; STON2 (IntAct) [PMID 28877994]; STRAP (IntAct) [PMID 28877994]; STUB1 (IntAct) [PMID 28877994]; STX3 (IntAct) [PMID 28877994]; SUGP1 (IntAct) [PMID 28877994]; SUGT1 (IntAct) [PMID 28877994]; SYDE1 (BioGRID) [PMID 19531213, 33961781]; SYNCRIP (IntAct) [PMID 28877994]; SYNJ1 (IntAct/BioGRID/HPRD) [PMID 12829691, 19531213, 28877994]; SYNJ2 (IntAct/BioGRID) [PMID 15090612, 19531213, 28514442, 31980649, 33961781]; SYNPO (IntAct/BioGRID) [PMID 19531213, 28877994]; TACC3 (IntAct) [PMID 14596919]; TAF6 (BioGRID/HPRD) [PMID 12829691]; TALDO1 (IntAct) [PMID 28877994]; TARDBP (IntAct) [PMID 28877994]; TBC1D2 (IntAct) [PMID 28877994].
SH3KBP1 interacts with TBC1D4 (IntAct) [PMID 28877994]; TBL1XR1 (IntAct) [PMID 28877994]; TBL2 (IntAct) [PMID 28877994]; TCEA1 (IntAct) [PMID 28877994]; TCOF1 (IntAct) [PMID 28877994]; TCP10L (IntAct/BioGRID) [PMID 28514442, 33961781]; TCP10L3 (BioGRID) [PMID 33961781]; TFG (IntAct) [PMID 28877994]; TFRC (IntAct) [PMID 28877994]; TGFBR1 (BioGRID) [PMID 26169354]; TGFBR2 (BioGRID) [PMID 26169354]; THG1L (IntAct) [PMID 28877994]; THOC6 (IntAct) [PMID 28877994]; TIMM50 (IntAct) [PMID 28877994]; TJP1 (IntAct) [PMID 28877994]; TJP2 (IntAct/BioGRID/HPRD) [PMID 12829691, 28877994, 34079125]; TJP3 (IntAct) [PMID 28877994]; TMEM43 (IntAct) [PMID 28877994]; TMOD1 (IntAct) [PMID 28877994]; TMOD3 (IntAct) [PMID 28877994]; TMPO (IntAct/BioGRID) [PMID 28877994, 35831314]; TNFRSF1A (BioGRID) [PMID 15707590]; TNIP2 (BioGRID) [PMID 27609421]; TNKS1BP1 (IntAct) [PMID 28877994]; TNRC6A (IntAct) [PMID 28877994].
SH3KBP1 interacts with TNRC6B (IntAct) [PMID 28877994]; TOM1 (IntAct) [PMID 28877994]; TOMM40 (IntAct) [PMID 28877994]; TP53BP2 (BioGRID) [PMID 32296183]; TP63 (IntAct/BioGRID) [PMID 28514442, 33961781]; TPM1 (IntAct) [PMID 28877994]; TRA (BioGRID) [PMID 17823309]; TRADD (BioGRID) [PMID 15707590]; TRAF1 (BioGRID) [PMID 15707590]; TRAF2 (BioGRID) [PMID 15707590]; TRIM28 (IntAct) [PMID 28877994]; TRIM67 (BioGRID) [PMID 36215168]; TRIOBP (IntAct) [PMID 28877994]; TSG101 (BioGRID) [PMID 26344197]; TTC38 (BioGRID) [PMID 26344197]; TUBA1B (IntAct) [PMID 28877994]; TUBB (BioGRID) [PMID 21725061]; TUBGCP2 (BioGRID) [PMID 19531213]; TUBGCP3 (BioGRID) [PMID 19531213]; TUBGCP4 (BioGRID) [PMID 19531213]; TUFM (IntAct) [PMID 28877994]; TWF1 (IntAct) [PMID 20360068, 28877994]; TWF2 (IntAct) [PMID 28877994]; UACA (IntAct) [PMID 28877994]; UBA52 (HPRD) [PMID 12218189].
SH3KBP1 interacts with UBB (IntAct/HPRD) [PMID 12218189, 28877994]; UBC (IntAct/BioGRID/HPRD) [PMID 12218189, 17244534, 18680311, 19111555, 20360068, 24039852 and 1 more]; UBE2I (BioGRID) [PMID 22203040]; UBQLN2 (BioGRID) [PMID 35831314]; UBXN1 (IntAct) [PMID 28877994]; UFD1 (BioGRID) [PMID 26344197]; UNC45A (IntAct) [PMID 28877994]; USP27X (IntAct/BioGRID) [PMID 28514442, 31980649, 33961781]; USP5 (IntAct) [PMID 28877994]; USP51 (BioGRID) [PMID 33961781]; USP7 (IntAct/BioGRID) [PMID 28877994, 31980649]; VCL (IntAct) [PMID 28877994]; VCP (IntAct) [PMID 28877994]; VIL1 (IntAct) [PMID 28877994]; VIRMA (BioGRID) [PMID 29507755]; VPS26A (IntAct) [PMID 28877994]; VPS37B (IntAct/BioGRID) [PMID 19531213, 26344197, 28877994]; VPS4A (BioGRID) [PMID 25005938]; VTA1 (IntAct) [PMID 28877994]; WASL (BioGRID) [PMID 19531213]; WDR1 (IntAct) [PMID 28877994]; WDR18 (IntAct) [PMID 28877994]; WDR26 (IntAct/BioGRID) [PMID 31980649]; WDR5 (IntAct) [PMID 28877994]; WDR77 (IntAct) [PMID 28877994].
SH3KBP1 interacts with WDR82 (IntAct) [PMID 28877994]; WFS1 (IntAct) [PMID 32814053]; WIPF1 (BioGRID) [PMID 19531213]; WIPF2 (BioGRID) [PMID 19531213]; WTAP (BioGRID) [PMID 19531213]; XRCC1 (IntAct) [PMID 28877994]; XRCC5 (IntAct) [PMID 28877994]; XRCC6 (IntAct) [PMID 28877994]; XRN1 (IntAct) [PMID 28877994]; XRN2 (IntAct) [PMID 28877994]; YAP1 (IntAct) [PMID 28877994]; YBX1 (IntAct) [PMID 28877994]; YES1 (IntAct) [PMID 28877994]; YWHAE (IntAct) [PMID 28877994]; ZBED1 (IntAct) [PMID 28877994]; ZBTB7B (IntAct/BioGRID) [PMID 25416956, 32296183]; ZC3H14 (BioGRID) [PMID 33961781]; ZCCHC3 (IntAct) [PMID 28877994]; ZFP36 (BioGRID) [PMID 20221403]; ZMAT2 (BioGRID) [PMID 35831314]; ZNF219 (IntAct/BioGRID) [PMID 21900206]; ZNF703 (IntAct) [PMID 28877994]; ZNF764 (IntAct/BioGRID) [PMID 28514442, 33961781]; ZRANB1 (BioGRID) [PMID 35944360].
SH3KBP1 is in a complex with AMOT (CORUM) [PMID 16678097]; ARHGAP17 (CORUM) [PMID 16678097]; BCAR1 (CORUM) [PMID 11071869]; BLNK (CORUM) [PMID 11071869]; CAPZA1 (CORUM) [PMID 16678097]; CAPZB (CORUM) [PMID 16678097]; CBL (CORUM) [PMID 11071869, 11894095, 11894096]; CBLB (CORUM) [PMID 12177062, 12218189]; CD2AP (CORUM) [PMID 16678097]; CRK (CORUM) [PMID 11071869]; DDN (CORUM) [PMID 16751601]; EGFR (CORUM) [PMID 11894095, 12177062, 12218189]; GRB2 (CORUM) [PMID 11071869]; MAGI2 (CORUM) [PMID 16751601]; MET (CORUM) [PMID 11894096]; PALS1 (CORUM) [PMID 16678097]; PATJ (CORUM) [PMID 16678097]; PIK3R1 (CORUM) [PMID 11071869]; SH3GL2 (CORUM) [PMID 11894095]; SH3GL3 (CORUM) [PMID 11894096]; SOS1 (CORUM) [PMID 11071869].